# Squamous epithelial cells in Lung

Organism: Homo sapiens
Source: Enrichr library Descartes Cell Types and Tissue 2021
Set type: marker genes of a cell type
Resource: https://descartes.brotmanbaty.org/bbi/human-gene-expression-during-development/

Genes (228):
PKP1, OSGIN1, KRT16, KRT17, SACK1A, SAMD9, DOCK9-DT, GJB2, RHCG, PLSCR2, MARCO, RNU6-817P, PTGES, TMPRSS11D, NR1D1, KRT78, FAM3D, RAB11FIP1, RPL9P7, GRHL3, MUC4, PADI1, BNIPL, CAGE1, NAPRT,
ZNF750, TINCR, S100A2, MAP1LC3B, C15orf62, IER5, C6orf132, EIF1, VSIG2, NIBAN2, POF1B, PTK6, KLC3, TACSTD2, MUC22, ABHD5, CBR3-AS1, DSC2, OASL, CRISP3, ETHE1, B3GNT8, SPINK5, RDH13, OVOL1,
CRCT1, EREG, SERINC2, ZYG11A, HES4, TMEM79, FKBP1C, FOXQ1, ATP6V0A4, SLC6A14, MUC20, MOSPD1, TRIP10, NECTIN4, B3GALT5, FLG, ZNF554, A2ML1, ZNF555, LINC00958, CEACAM7, PPL, OAS2, HOPX, MT1E,
IL1RN, AHNAK2, VGLL1, SERPINB2, THAP1, KRT4, PITX1, USP46-DT, MAB21L4, FUT6, AMN, TMEM80, RNF39, TMPRSS11F, ZNF365, CSTA, GID8, LINC00393, ADGRF1, XDH, PI4K2A, IL36R, MUC21, KLHL21, PCP4L1,
RAB9A, ATP10B, SPRR3, IGF2, KRT15, ZCCHC3, GCNT3, MT1H, GABRP, TTC22, TXNIP, WTAPP1, TMPRSS11E, CTSV, DHRS11, F3, CNGA1, RNF223, APOBEC3A, TMPRSS11A, SMIM5, SERPINB5, BEST1, ADGRF4, B3GNT3,
PHLDB3, TTC9, PLEKHN1, KCNG1, TSSK6, ZNF322P1, SH2D4A, METRNL, PAX9, SPRR1B, MT1X, NDRG2, ATP12A, TP53INP2, H19, TMC1, SGTA, PRSS27, STEAP1, EPHX3, CEACAM6, GLTP, SPRR2D, PPP1R13L, MIEF2,
TRMO, FUT3, YBX3, RNF222, KRT13, LEAP2, CYSRT1, NCCRP1, MT2A, PPDPF, SDCBP2, CLIC3, RNF141, B3GALT5-AS1, RRAGC, ECM1, ZNF812P, AVPI1, ETNK2, MAL, PERP, FUT2, DUOXA1, SSH3, CXCL17,
SLC2A4, SPRR2A, NATD1, SPATA45, CAPN14, CERS3, CDKN2B, CNFN, CYP2W1, RRAGD, SIM2, MIR3654, LYPD3, RNU6-925P, FOXE1, RN7SKP30, PRSS22, CDKN1A, HEBP2, SCEL, CEACAM5, LYPD2, TBC1D28, FABP3, IVL,
NAT2, TEX36, LDAF1, GPR87, LGALS3, GRHL1, MT1G, APOBEC3B, NACA4P, YPEL3, TMPRSS11B, PHLDA3, KRT80, DKK2, RLIG1, KRT14, PAX1, SERPINB7, FTH1, NACA2, COXFA4L3, LCN2, TMEM54, SLC25A23, SFN,
S100A9, KRT19, IL36RN
